GO term: negative regulation of muscle contraction
Species: Homo sapiens
Database: Gene Ontology annotations
Description: Any process that stops, prevents, or reduces the frequency, rate or extent of muscle contraction.
Identifier: GO:0045932
Synonyms: down regulation of muscle contraction; down-regulation of muscle contraction; downregulation of muscle contraction
Parent terms: is a regulation of muscle contraction; is a negative regulation of multicellular organismal process
Regulates: negatively regulates muscle contraction
Child terms with annotated genes: negative regulation of smooth muscle contraction (11); negative regulation of striated muscle contraction (9)
Aspect: biological process
Evidence codes: IDA direct assay

Genes annotated directly (1):
- TNNT1 (troponin T1, slow skeletal type): involved in, IDA PMID:18032382

Further genes annotated to more specific terms (19):
ADCY10, ADRA2A, ADRB3, ATP2A1, BIN1, CALCA, DOCK4, DOCK5, GRK2, INS, MIR153-1, MIR30E, PIK3CG, PRKG1, RGS2, SOD1, SRI, STUB1, ZC3H12A
